nuclear import signal receptor activity
Candida dubliniensis CD36, Gene Ontology annotations

Combining with a nuclear import signal (NIS) on a cargo to be transported, to mediate transport of the cargo through the nuclear pore, from the cytoplasm to the nuclear lumen. The cargo can be either a RNA or a protein.

Identifier: GO:0061608
Parent terms: is a nucleocytoplasmic carrier activity
Aspect: molecular function
Evidence codes: IEA electronic annotation

Genes annotated directly (1):
- CD36_33920 (uncharacterized protein): enables, IEA
